Disease: Anorexia
Species: Homo sapiens
Database: Comparative Toxicogenomics Database
Identifier: MESH:D000855

Marker or mechanism genes (16):
- HTR4 (5-hydroxytryptamine receptor 4): PMID 15146954
- CCK (cholecystokinin): PMID 22903826, 24385417
- TNF (tumor necrosis factor): PMID 25392278
- GCG (glucagon): PMID 21824258, 28633506
- IFNA2 (interferon alpha 2): PMID 8759893
- CRHR1 (corticotropin releasing hormone receptor 1): PMID 16420149
- GIP (gastric inhibitory polypeptide): PMID 28633506, 28666375, 29689362
- PYY (peptide YY): PMID 22903826, 29689362
- IL1B (interleukin 1 beta): PMID 12077204, 25392278
- CRHR2 (corticotropin releasing hormone receptor 2): PMID 17627984
- TAC1 (tachykinin precursor 1): PMID 30336258
- UCN2 (urocortin 2): PMID 17627984
- IL2 (interleukin 2): PMID 8635092
- CRH (corticotropin releasing hormone): PMID 16420149
- NPY (neuropeptide Y): PMID 16084549, 16101753, 25825358
- TNFRSF10A (TNF receptor superfamily member 10a): PMID 19652058

Therapeutic target genes (2):
- TNFRSF1A (TNF receptor superfamily member 1A): PMID 18801959
- IL1RN (interleukin 1 receptor antagonist): PMID 25392278
